# katanin complex

Organism: Xenopus laevis
Source: Gene Ontology annotations
Aspect: cellular component
Evidence codes: IEA electronic annotation

A complex possessing an activity that couples ATP hydrolysis to the severing of microtubules; usually a heterodimer comprising a catalytic subunit (often 60kDa) and a regulatory subunit (often 80 kDa).

Genes annotated directly (2):
- katnb1.L (katanin regulatory subunit B1 L homeolog): part of, IEA
- katnb1.S (katanin regulatory subunit B1 S homeolog): part of, IEA

Identifier: GO:0008352
Parent terms: is a microtubule associated complex; part of microtubule organizing center
